msl-2 (male-specific lethal 2)
Drosophila melanogaster, TFLink, small- and large-scale evidence

Targets (2852):
CG2993, Atg13, Ocrl, CG43102, Vps24, spoon, CG43954, CG6421, Arfrp1, CG7878, Rlb1, His2Av, mtgo, CG6144, modSP, Mvb12, RpS14b, CG8036, ND-18, Acsl, Tis11, Mulk, Dap160, kuk-RB, emc,
msl-3, Rpt6, PIG-M, B4, mi, RpL23A, Adck1, Tango10, bin3, LanB1, CG12909, brk, CG7518, RpS29, tty, Teh1, CG3420, CG34290, MCTS1, Rop, CG10445, CysRS, Vps45, Tpc1, MED27,
Syx17, Nt5a, BicD, bcd, Rpn1, mRpS17, l(3)80Fg, PIG-Q, pths, l(1)10Bb, unc-13, PolA2, CG17691-RE, Vps33B, Marf1, Esyt2, mei-38, CG4074, CG42340, CG34313, jub, ATPsyngamma, CG14696-RA, Spt6, baz,
Taf1, Usp12-46, pAbp, Pvr, CG11788, CG31763-RA, Grip71, S, CG4935, brv3, CG34033-RA, CG9008, CG15465, rux, CG3386, eIF2B-gamma-RA, CG2224, Dna2, Sfmbt, Ice1, bcn92, gukh, HIP-R, NUCB1, puml,
CG7785, CG17187, ATP7, Mybbp1A, CG33170-RA, fs(2)ltoPP43-RB, CG32473-RA, Alhambra, CG14446-RA, PCNA2, Prx2, Nin, RhoGAP18B, ana3, lin-52, Fkbp39, CG45086, LTV1, ND-75, nudC, Vps16A, Prx6a, CG31125, CG31928, anox,
Boot, Socs36E, CG8173, bbg, CG45101, Rpp21, Invadolysin, katanin-60-RA, GIIIspla2, Septin1, CycG, CG14442-RA, CG2116, PAN3, Pus1, SCaMC, Tsp39D, CG6040, CG16903, Dbp80, CG31063, schlank, CG15443, IntS11, CG11360,
Gtp-bp, Gbeta76C, CG31998, scra, Ptp61F, Gdap2, wake, CG8839, CG32717-RA, RpL10, CG15767, Echs1, if, SuUR, CG9784, Pfk, mei-P26, Pgant7, Fs(2)Ket, Ipk1, CG12159, Kat60, CG7156, HUWE1, prd1,
CG30015, CG9547, cN-IIIB, mRpL45, ifc, kuz, 128up, CG13372, CG42788, Alg-2, CG1902, msk, Dif, ND-24, TyrRS-m, Galphas, CG33158, mRpL53, Vps8, AGO1, Elys, Ubi-p63E, Alh-RI, Plc21C, cta,
CtsL1, CG17219, CG17883, Eph-RC, Trissin, Nsf2, corto, CG33714-RA, dia, CG9485, mTTF, mahe, mof, CG8778, csw, Cdc45, Usf-RB, Hmgcr, D1, Atg5, Cdk9, RpL18A, CG1105, CG33138-RA, slam,
CG2017, myo, CG12395, CG4645, Creld, Tgi, BTBD9, eyg, Rca1, CG13560-RA, ABCB7-RB, Sgf29, IKKepsilon, CG6299, conu, CG40045-RA, cac, mRpS7, Naa20A, CG6465, RhoBTB, RpS21, Prestin-RA, CG42389-RG, N,
Dpm2, Serinc, mGluR, CG11444, CG12077-RA, CG9175, UGP, HERC2, Hmt4-20, CG10194, mib1, CG2611, CG40191, CG18528, CG11857, Dis3, snRNP-U1-70K, mRpL13, CG15879, CG32017, RpS10a, Pfrx, lap, Evi5, CG13896,
BBS1, BORCS7, FBXO11, Atox1, mRpL11, Sou, Pcif1, BckdhB, cg-RF, CG17370-RC, ABCB7-RA, CG15747, CG15653-RA, CG2909, CG31367-RA, mnb, CG16700, Pomp, Mvl, CG33474-RA, Moca-cyp, stl, CG5377, blow-RA, CG6511,
CG6094, Pop4, MCU, CG8010, Polr3H, CG33217, CG17271, pds5, Rexo5, CG3040, Abcd3, CG2059, shg, CDK2AP1, Mob2, AMPKalpha, Set2, CG15701, Hmgs, Spn-RA, Rilpl, CG4281, Dh44, PDZ-GEF, MTF-1,
Graf, rtv, CG31279, 14-3-3epsilon, CG11873-RA, Rpp20, PGAP5, enok, TfIIB, Gfat2, CG33679-RA, fry, Actn3, su(f), Caf1-180-RB, e(y)3, CG6891, Spn28Db, tum, ClpP, hts, toc-RF, cpa, l(3)L1231, Rab2,
CG2217, trbd, Gabat, CG33635, CG42813-RA, CG15211, CG14903, Sirt4, Rab30, Nup93-1, Lar, Trmt61, CG17684, Girdin, Bro, ck, MYPT-75D, blp, spir, Vha13, eEF2, mRpL34, Ufc1, mys, CG13623,
CG45085, RhoGAP18B-RD, CG14408, Pi3K59F, tsh, UGP-RE, Irc, Tcs6, mt:CoIII, CG32832, CG13707, Sik2, CG8677, RpS7, OXA1L, mtm, Actbeta, CG8671, ranshi-RA, p120ctn, feo, CG3358, TTLL4A, Eglp4, CG14696,
l(2)not2, Hsdl2, mIF2, bol, Lsd-2, RpL28, Tak1, disco-r, Sox14, CG4619, unc-119, Stt3B, E(spl)mbeta-HLH, Datp, CG2818, mtTFB2, Adar, CG33170, CIAPIN1, wisp, CG17249, CG2256, CG8054, CG8289, CG6429,
AgmNAT, SmD2, Cyt-b5, CG10347, CG15120, InR, CG15892, ari-2, Pi3K92E, PIG-S, msn, DCAF12, Ccdc85, AGBE, CG33199, Ugt316A1, NaPi-III, CG4860, CG14971, CG32767-RB, loco, Rpn13, eIF3c, FoxK, CG13087-RA,
Gbeta13F, CG40045, bru2, Agpat4, CG14787, pdgy, CG3085, Tsp86D, Gint3, mRpL41, CG4042, cad, CG7029, dock, Cyp4ae1, Amph, wap, CG6294, Trf4-1, Tim17b, CG8281, Pc, hep, Pisd, CG7789,
Nrg, CG31637, Syn2-RE, Diap2, Ranbp16, AlaRS-m, CG16952, CG15601, TAF1B, Mppe, C3G, CG42663-RB, ssh, EndoGI, gus, abd-A, mthl15, CG17754-RA, CG33465-RB, CG8312, Rpt4, PhKgamma-RA, MSBP, Mbs-RA, Spred,
NC2alpha, CCHa1-R, yem, CG17600, CG7011, ec, CG15247-RA, CG14235-RA, alt, RpL15, sowah, CG10395, ND-MWFE, CG14641, VhaSFD, CG9356, RpS14a, CG6195, Nup44A, eIF3a, mbc, Men, fal, BcDNA.GH03108, Rab27,
CG7149, LRR, c12.2, SCOT, CG14629, Mbs, lola, Sps1, CG8810, CG17338, Rad23, beat-Ia-RA, RpL7A, CG1607, CG3309, Upf1, mRpL33, blot-RC, Pi3K68D, Bruce, Oda, CG9932, Elp2, Uqcc1, CG12118,
Rhau, atms, Mitofilin, nrv2, Wdr62, grp, CG31279-RB, rho, Socs16D, corolla, Cyp28c1, CG6001, angel, chn, CG34348, CG31643, Sf3a1, Rpn9, tacc, Ubi-p5E, JMJD7, Paics, HisRS, CG8032, BcDNA.GH06193,
Usp16-45, CG17841, Kdm5, CG31064-RE, Coq9, GLaz-RA, SF2, kek4, CPT2, RpS11, oaf, Pal1, Pdp, CG33679, Nf-YA, Tsp42Ed, kuk, Kpc2, Dronc, CG6961, Orc5, CG42445, atl, Tmep, Pex14,
MsR2, Rep, CG13762-RB, mIF3, Rnf11, CG12213, abs, aux, shop, CG3662, Cadps, CG12520, Tmem18, Mef2, CG15536, RpS30, wkd, caps, Prosalpha6, Kcmf1, tefu, Dysb, agt, HisCl1, CG12182,
stj, Polr3C, nej, RpL36A, Dok, lectin-22C, CG11963-RB, CG11127, CG9752, RpL41, CG9003, CG14207, CG14244, CG32705, lute, TRAM, IntS3, Cyp1, klar, RhoGEF3, CG10286, CG5708, syd, pnt, EDTP,
CG3104, Pss, caz, eEF1delta, CG10026, Klp98A, nac, subdued, CG12065, CG8026, pzg, RpS26, stj-RB, grn, CG33082-RA, CG13692, CG44774, RpL8, BG:DS00941.11, betaCOP, kst, bl-RB, pbl, CG6685, CG11050,
RpL11, CG2887, tun, CG42313-RA, Trpgamma, RpLP2, Try29F, c(3)G, CG18815-RA, mip120, Mlc-c, MnM, CG15047, spn-F, CG14200-RA, mip130, CG7024, BORCS6, bbc, BOD1, CG18048, Spt3, Mitf, KP78b, CG41623-RA,
IKKbeta, CG12974, ush, Vps13, Mhcl, Pp2A-29B, arr, CG15891, eIF4G1, PQBP1, sordd1, CG14929-RA, CG5180, CG8079, Atg8a, Slh, CG9945, betaTub56D, bbc-RB, ca, boi-RD, Xrp1, cnn, Syx13, asf1,
Rtnl1-RD, Ekar, KLHL18, egl, uzip, CG4119, RpL39, Vha14-1, san, msl-1, CG30122, CG3163, sta, cactin, ZnT49B, Tob, Bruce-RA, Mio-RE, CG11076, CG34228, TP53INP, fuz, ranshi, CG15535, CG10177,
Snx3, Myo61F, CG8366, scny, Sf3b3, Nt5c, Atg18b, Chro, mRpL42, Tim22, alphaTub84B, CG10863, CG16804, CG14478, Nedd4, RpL34b, CG33515-RA, mRpL9, ey, step, Ykt6, Dlg5, CG17754, CG15814, Reg-2,
Hipk, hfp, gw, CG4294, CG2124, gek, RNASEK, Usp14, mEFTs, galectin-RA, GC1, RpL3, Aps, Spec2, eIF2alpha, CG1971, CG1648, CG14990, Lerp-RA, spz, pre-mod(mdg4)-N, CG15118, grsm, mRpL54, Pfrx-RA,
PAN2, BcDNA.GH02439, CG15891-RA, CG18659-RA, CG15025, CG8520, MFS15, Sfxn2, Act42A, Ranbp21, CG15916, CG14130, pigs, E(z), Zip99C, Glyp, Asx, DIP1-RB, fu, CG10874, RIOK2, CG17490, Taldo, Hecw, HDAC6,
wg, mbt, CIA30, ftz-f1, CG31717, CG1998, CG40439, Srrm1, ph-d-RB, CG7744, Sec61gamma, Hml, CG5013, ATPsynF, RpL37-1, hop, solo, Clic, Rh5, CG8613, CG11870-RC, CG14630, Coa7, CG31998-RA, Stim,
xmas, Not3, CG1622, CG14451, eRF3, inaE, CG11882, Ref1, PlexA, Ssl1, PlexB, Chd3, eas, CG2972, CG14647, spen, pea, eIF4A, Mocs1, Keap1, ana2, Prestin, RpL24-like, CG3651, RpL10Ab,
NaCP60E, Sulf1, RapGAP1, ABCB7, Rpn6, CG41378-RA, CG7326, Aprt, Src42A, Mkk4, wls, Bx42, Camp, Coa8, hpo, mRpL40, Septin4, CG5478, mRpS16, Sap30, shps, frtz, Pi4KIIalpha, RhoGAP93B, CG32576,
AQP, Idi, sofe, CG11885, Rme-8-RA, pre-mod(mdg4)-AD, vg, raw, CG11109, hdm, CG15120-RA, Set, CG33080, RpS6, NFAT, r, pk, mri, Trxr1, CG30156, CG42354, PIG-C, kune, RpS17, sea,
Cals, Tg, pod1, oc, CG9380, RhoGAP16F, RpL32, nmdyn-D6, Ant2, CG42663, CG14645, RpL30, Scsalpha1, her, AP-2sigma, Prx6b, PolA1, Cul5, beta-PheRS, CG11859-RA, icln, PP2C, Usp2, Scm, tsr,
Dyrk3, ACC, CG32473-RC, Lasp, Trp1, UbcE2H, Mcm5, Ulp1, sgl, CoRest, Mtl, l(1)G0320, CG11180, fliI, Pten, mRpS18C, CG11362, Diedel, Art1, Rab8-RA, Bicra, CG42268, Meltrin, La, SmD3,
ana1, Uck, Anp32a, PGRP-LA, Jasper, dbe, Suv3, EMC6, ATPsynCF6, anne, CG3603, Su(dx), CG17734-RB, CG4186, crc, CG11168, CG4239, Hers, Galphai, CG42492-RC, CG6928, CG30051-RC, CG3036, CG7275, imd,
Gale, CG14982, l(3)82Fd-RM, Atx2, SNRPG, INPP5E, side-II, dmt, p24-1, CG14227, Socs16D-RA, Iswi, CG8675, sgll, gol, Gtpx, CG5913, Thd1-RA, Cnot4, bbx, Spc25, SPoCk-RC, CG32022, Elp1, RagC-D,
Smu1, CG1635, CG7632, wuho, Syx1A, Drsl6, CG8924, CG10366, Syx18, tko, CG4570, a6, CG11198-RA, Sms, cana, CG42306, CG15528, sina, COX5A, Tao, CG7707, Slu7, blot-RB, CG8500, tok,
rumi, CG34288, wts, Rip11, CG6983, CG15780, CG14464, Spn27A, Arp3, CG4338, wds, CG30091, mRpL16, CG12213-RB, CG41378, dpr6, Pdi, shtd, Gmap, CG1463, Bap170, eEF1alpha1, CycB, not, larp,
CG1812, Rs1, CG34317-RA, mbc-RA, Nelf-A, zpg, CG6567, stg, Adf1, Tpi, l(3)82Fd-RB, Argk2, CG15517, CG10338, Surf1, CG33474, scrib, c12.1, XRCC1, Nrx-1, alpha-Man-IIb, Ide, CG31751, Rpn10, Rtf1,
PolQ, unc-45, gzl, Gen, chic, Pcyt1, CG9577, U3-55K, CG1344, Lrp4, Prx6c, slgA, MED21, Polr2J, Bap60, Hrs, Hrb87F, Ddx1, lncRNA:CR32368, mRF1, trh, dhd, CG14194, RtGEF, vlc,
CG34054, Myb, fabp, CG34308, DnaJ-60, ras, Corin, Pep, RhoGAP19D, CG3815, CG11902, Faf2, plexA-RB, Tpst, Usp15-31, Ehbp1, Egfr, CG12863, Ttc7, ctp, HP5, regucalcin-RD, SIDL, Wwox, Sep4-RG,
CG14762, CG14408-RC, CG5885, Ccdc114, Pits, ph-p, LanB2, HnRNP-K, CG11178, REPTOR-BP, Parp1, Pglym78, Remo, Fib, siz, sgg, Unc-115a, Pp4-19C, CG4627, Sply, CG7183, p, bigmax, Rrp42, CG3589,
CycK, CG42381, dos, RpS20, lilli, betaTub60D, msl-2, Ccdc56, Rsf1, Strip, CG10874-RB, fbl, CG10543, CG43062-RA, pcm, vtd, CG14764, CG9328, Mrp4, E2f1, Vha55, Paip2, eIF2Bgamma, CG5276, Pez,
HPS4, CG5292, Camta, E3, mRpL2, Stat92E, car, CG8176, MFS18, Cerk, mv, mle, CG5946, CG7477, CG3609, ave, Tango5, CG31120-RB, CG6420, CG8765, NANS, CG3748, MED19, Ip259, CG5611,
slv, IP3K1-RA, usp, Uba5, CG42361-RA, Sgt1, CG11200, CG13339, CG34015, Ripalpha, Tbcd, beat-Ia, CG13551, unc-5, hrg, edl, FIG4, Golgin97, ari-1, dco, CG4806, CG10802, trx, Ino80, CG8229,
Nf-YB, CG5455, spirit, CG2225, sud1, Sucb-RA, bun, CG2006, PDCD-5, S6KL, CG7914, CG31720-RA, CG13531, La2, Cul1, Ets96B, mt:ND5, TyrRS, SamDC, d4, ckn, bora, Pym, ix, l(1)G0289,
CkIalpha, milt, Zmynd8, Traf6, Dpm3, jing, CG14353-RA, FeCH, CG2926, CG33465, yata, tacc-RE, PpV, CG17544, PolrMT, blw, CG33228-RA, cmet, Arl4, CG31886, Pgd, CG45049, Adck5, Nup37, Zdhhc8,
alien, ND-PDSW, Adgf-A2, CG7546, Fur1, GCC185, CG31156, prage, lobo, CG18094, AP-1gamma, muskelin, sktl, Pde11, Ctr9, Top3beta, CG6923, ATbp, CG5823, Sar1, Hydr1, Rcd1, Pis, Ephrin, CG4041,
alpha-Man-Ia, Panx, DmsR-1-RA, Dyb, CG42260-RA, mldr, Pect, CG17681-RA, RpL22, Mob4, Rme-8, CG8097, Rbcn-3B, 312, Clamp, pasi1, Vsp37A, Dd, CG4615, dwg, Eaf6, Bet3, Dhpr, Mtp, rgr-RA,
nxf4, UbcE2M, Vha68-2, vig, PGAP1, Mic26-27, rno, unc-4, CG32147, Top2, CG15335-RB, Lnk, CG15111, CG6154, Orc1, aqz, CycE, Hexo2, Polr1E, CG30289, CG4927, CG14762-RA, CG9626, Pop1, CaMKI,
Pkc98E, CG6479, mRpL32, Hcf, unc-13-RB, CG6574, Glos, Capr, Yeti, mthl1, Nf-YC, hoip, CG7943, spdi, CG11825, COX7B, l(3)82Fd-RG, Cip4-RB, RpL17, stx, bark, CG8249, CheB93b-RA, Nemp, Tlk,
Cpsf160, Spn77Bb, PPP4R2r, nocte, SelG, CG12379, CG2211, CG31793, bic, CG13689, heph, polo, Zip102B, CG34192-RA, lt, SrpRbeta, Upf2, emb, Baldspot, CG40191-RB, CG32061, CG5886, plum, hppy, pgant10,
Not1, CG17337-RA, wmd, Hsc70-4, CG8314, MESR4-RB, HP5-RB, Rok, CG17574, CG14545, CG33228, SRPK-RB, bves, CG11872-RA, Arf4, Fum1, sp3, Fpgs1, CG11655, Spf30, kz, CG9992, 3, sesB, CG8360,
Sos, PEK, CG17327, CG2790, CG18659, Ras64B, Bre1, MFS17, dx, CG8043, ASPP, CG17159, Sesn, CG5273, CG14135, Pex16, CG8128, Gp150-RC, CG8089, CG2186, CG3038, CG32473, CG1943, CG34424-RA, ABCD,
cic, Atg6, for, Hsp67Bc, CG43739, Etfb, ND-B14.7, Sras, spg, Xrcc2, CG17508-RA, ebi, CG5214, srp, Hmu-RA, CG12112, CG12025, Dora, lva, CG2321, CG1792, CG18476, nolo, CG5676, MFS16,
Rab39, mRpS25, CG2260, CG33177, CG4230, ksh, Mvd, CG42380, Prosbeta1, crm, Nepl8, RpS27A, Usp1, Rich, Tomosyn, Eph, CG31626, simj, pasi2, CG43293, CSN6, apolpp, CG31123, Prtl99C, su(w[a]),
PolZ2, CG12698, Ets97D, RNF220, RpL34a, CG14893, Mdh1, CheB93b, Ube4B, sicily, CG12093, CG30091-RA, Kpc1, rdgBbeta, CG12177, Rab21-RC, Pvr-RF, Pitslre, orion, chrb, CG17493, HP1D3csd, CG16787, chico, LysRS,
CG10947, Lac, P58IPK, MED30, AnxB11, Nhe2, psq, NTPase, CG31149-RA, cib, slpr, Sema1b, CG4049, CG5339, dnc, Bug22, CG43658, CG31601, Mcm7, CG14710, fs(1)h, Dmtn, CG17746, Sry-delta, sws,
CG5087, CG3808, Ptp10D, Patj, px-RC, Men-b, CG46311, CG15432, CG11844-RB, Set1, Usp32, CG15653, cv, CG45088, iPLA2-VIA, mt:ND4L, CG4707, Srp54k, Nipped-A, BEAF-32, mud, crp, SNF4Agamma, l(2)k09913, Larp4B,
CG8353, Cdc6, mRpL35, Rab11-RB, CG1142, vir, ppk29, CG42740-RA, Sec13, Galphaq, TrpRS, bdg, L2HGDH, frj, GstE12, GstT3, blot, BBIP1, CG15141, CG13484, RFeSP, Noa36, hang, Pp2B-14D, CG1750,
vap, CG5805, CG33230, vari, CG42233, Arms, CG12851, Glyat, ast, PRAS40, Gnptab, CtsL4, BCL7-like, fax, CG9143, mRpL1, CG8389, Trp1-RB, CG15609-RE, RpS27, STUB1, Droj2, RpS9, CG4594, alpha-Catr,
CG32767, CG33062, l(3)82Fd-RQ, CG7564, tlk-RC, CG43844, Dhdds, Usf, CG2533, Rap2l, Shawn, SMC1, RpLP0-like, CG17691-RA, Pldn, CG1492, hrm, CG17002, Lpin, Rab10, Pi4KIIalpha-RB, CG12204, CG33941, CG12863-RA, Nprl3,
CG11839, CG10581, tay, Hr96, Targ3, CG17691-RG, Spt-I, CG15912, rg, CG1764, Nup98-96, CG17494-RB, CG16986, Spf45, l(2)05714, drongo, CG32685-RC, CG11638-RA, mRRF2, mbf1, wapl, ttm50, GATAd, mRpL52, Dp1,
Srp9, Pop2, CG5989, Rab11, CG12159-RA, Pp2C1, stwl, ND-ASHI, Pvr-RA, lds, CG31997, CG42680, Trap1, CG11714, Afg3l2, Atpalpha, CG12107, Eip75B, Ciz1, Arc1, Rap1, norpA, jagn, bon, CG9117,
Hil, Polr2E, CG11839-RA, sfl, mus301, CG9216, Ire1, CG8834, bonsai, CG15741, CG42245-RA, cg, Brms1, conv, CG43191, PolI, IFT52, jumu, Rab21, pnr, Vha44, eIF3j, Uba3, CG10543-RC, CG33155,
CG2120, fs(2)ltoPP43-RA, Rtnl1, vtd-RA, Cyp12a5, Vsx2, BBS1-RA, CG32194, mdy, jar, CG15160, bip2-RA, CG3862, Mgat3, lace, RpL36, Acsl-RA, Sfp24F, CG3847, HmgZ, CG15073, RpS28a, l(3)76BDm, tweek, B52,
CG31041-RA, drongo-RC, Sirt2, CaMKII, Calr, Oatp30B-RC, eIF4E1, CG8837, blanks, His3.3A, CG6495, park, CG14339, Pka-C1, Naa30A, CG15390, shi, Map205, p38b, ATPsynC, CG11779, RhoGAP100F, Frl, AnxB9, Not1-RE,
Hacl, Moe, CG14411, OtopLa, CG31122, CG2915, CG2924, glo, rl, CG42379, CG5515, eIF4G2, Srp19, Bulli, SRPK-RA, Secp43, ScsbetaG, mRpS6, Bub1, Adgf-A, Hsp110, Itpr, CG5056, G9a, Tim17b1,
CG14442, CG13366-RB, bug, MFS10, TAF1C-like, Lamtor1, CG10804, CG6788, Alg7, unc-13-RC, CG17385, CrebB, porin, Nup58, AP-2alpha, Spn, l(3)psg2, CG16936-RA, CG2082, Haspin, NC2alpha-RA, Rcd1-RC, smg, UK114, Sur-8,
TMS1-RA, jog-RB, GlnRS, CG10600, ric8a, mRpL3, Atg2, CG13630, Naa15-16, elm, CG16833-RB, su(sable), Usp7, CG11138-RC, CG11638, Nmnat, CG42542, upSET, mRpS14, Nop60B, Hmr, CG5877, Cpr, enok-RA, ph-d,
Rift, CG3625, Fis1, Plod, Rab8, PRL-1, AGBE-RA, CG9171, CG10462, CG12728, CG6984, Dph2, Tm1, ArgRS, CG9902, Gem3, CG10962, mRpS5, Akt, levy, dod, ATPsynbeta, CG15445, CG1677, CG1571,
bru-2-RE, Sin3A, pre-mod(mdg4)-AA, Gnpat, RhoU, CG6695, en, 1, mt:Cyt-b, CG10747, CG12608, nmo, PNUTS, alph, CG12848, nsl1, CG2246, Abp1, RpL13A, CalpA, CG8861, opa, dbeta3GnT, Pyroxd1, bam,
CG14200, Smyd3, CG10260-RB, ND-AGGG, CG32679-RA, Gyc76C, l(3)80Fj, Cap-RA, squ, Mtpalpha, CG8372, eEF1gamma, RpS15Aa, px, Rnp4F, CAHbeta, Abl, Cdc14, CCT2, RanBPM, CG11035, Nubpl, Diap1, Naxe, Tom20,
RIOK1, Mtap, Caf1-180, CG13365, Mms19, nonA, Sans, RabGGTb, CG5004, Indy, Nipsnap, Mpc1, CG2938, Syn2, RpL7, Mfe2, Psn, Ufd4, CG2004, CG34250, CG11658, CG10383, mt:ND6, Pfdn5, CG15561,
Plap, mtd, Smr, sxc, L, CG6231, Ald1, Shc, CG8132, CG14764-RB, pan, Sap-r, CG14657, Las, CheA56a, plx, Su(var)3-9, nrm, VhaAC39-2, Rfx-RA, Rev1, dnk, Sumo, ND-B17, Tim23,
CG12567, ben, Dlic, PIP4K, qless, CG10738-RA, CG42353, ArfGAP3, spag, MagR, CG5757, Trx2, CG4360, CG33932, CG7227, Klp10A, Ilk, CG11168-RA, CG6656, RN-tre, MEP-1, CG11964, CG1360, CG12567-RC, mtSSB,
Gli, CG12241, CG31619-RB, mRpL22, LRP1, CG4949, mRpS21, CG32452, AspRS-m, CG31064, Rab1, CG31759, fs(1)K10, scro, jvl, CG8950, Lerp, Npc1a, Dbct, tex, ND-B8, RpL21, prod, PAPLA1, shot,
kra, U2A, Dr, CG6470, CG12617-RA, Edem1, CG5510, Dg, chif, g, Syx16, RpL5, gdl, CG3735, CG33977-RA, CkIIbeta, dmrt93B, z, Stt3A, ND-MLRQ, ro, sky, Ntf-2, CG42260, CG17454-RA,
Hrb98DE, Mov10, CG11180-RA, MtnA, Mst36Fa-RA, Lrr47, Reck, Ank, Oseg6, RpS15, Paris, CG31955, Herc4, pn, Rubicon, Anp, UQCR-Q, CG14656-RA, Nup35, mt:CoI, p120ctn-RA, mge, Ogg1, CG11723, MED25,
nod, CG32016-RC, dpr2, Arf1, CG43845, CG13949, BEAF-32-RA, Nipped-B, Cortactin, xit, ND-B18, eIF4H1, CG7322, aPKC, asrij, wcy, dre4, beta-Man, Ssadh, Mgat1, Tdg, Rho1, CG15771, Ubqn, Rab23,
NSD, Fmr1, HIP, CG1632, CG14966, l(2)05714-RB, CG5961, Vsx1, Gnpnat, CG5800, par-6, CG33635-RA, MED10, CG13760, Srg3, Alh, Gp150, pkaap, Bet5, Rsbp15, CG11309, CG44194, CG11409, ND-49, Fibp,
CG3251, fwd, CG12617, boca, eIF4B, CG4991, Alg3, sdt-RB, rut, RIC-3, mt:ND3, GLaz, CG10053, UQCR-C2, Nup205, CG34203, regucalcin, Leash, toy, SmD1, CG34133, CG13775-RA, CG11700, CG3156, gs,
DUBAI, hth, CG11398, CG12547, spn-A, Rcd-1, THADA, Appl, Top1, spri, Sc2, CkIIalpha, CycT, CG10444, Rpt4-RA, Rabex-5, Taf8, Ing3, ball, Nacalpha, scramb1, CG4293, CG10465, MsR1, PI31,
mam, UQCR-11, tacc-RA, Polr2F, CG4826, Eh, ClpX, asun, RpS12, Nmdar1, mew, MAPk-Ak2, Lrrk, Hsp68, RpS3, Zyx, rad-RB, Hr39, CG3632, Pgant4, bbg-RC, Hgsnat, CG1965, LeuRS-m, Taf3,
CG15221, RNaseZ, RhoGAPp190, Ran, CG11601, fl(2)d, Rrp5, CG2162, Sgt, CG6310, CG34376, Exo84, CG32039-RA, cnc, Arpc1, CG14630-RA, Prx6005-RA, nuf-RB, Sik3, CG9988, RpL12, CG42361, Cndp2, Pez-RA, ATP6AP2,
nemy, CG31220-RA, H15, CG18549, galectin, aurA, Tmhs, Uba1, vas, Gug, HtrA2, Tsp96F, dj-1beta, TfIIEalpha, axo, CG32955, mxc-RA, Daxx, Nuf2, Flo2, Aats-lys-RC, CG10602, CG34054-RA, Asator, Vps11,
Tfb1, bor, Hs6st, Chchd3, Hsp60A, mRpL23, RpL23, CG17735-RB, HBS1, CG10561, Mur11Da, scyl, CG31033-RE, CG10353-RD, CG33792, Aduk, CG13293, Ptp69D, CG9609, Dpit47, cos, blow, Psa-RA, rudhira, nonA-l,
mRpL2-RA, Mthfs, Eaf, mxc, CG31041, Coq8, Pi4KIIIalpha, l(3)73Ah, Rab26, S6kII, Chi, CG31033-RB, Hel89B, SppL, CG14860, Idgf3, tsu, CG9281, Cdk2, Sap47, Etf-QO, Nuak, CG13775, Agpat1, Fatp1,
4E-T, hog, l(3)82Fd-RJ, tho2, snRNP-U1-C, RpL38, CG3009, CG32313, Rab35, Sec61beta, CG13005, Unc-76, CG10098, CG13339-RA, COX5B, tra2, phtf, CG12818, timeout, CG1809, ZAP3, Oli, CG12211, CG31601-RA, CG14207-RA,
CG9399, CG32221, Fas1, CG10431-RA, Pino, CG43886, Sf3b2, Snx27, sdt, eIF2Bepsilon, Sox102F, CG32679, SLIRP1, Dhx15, CG32782-RC, CG32473-RB, RpS16, RabGGTa, Gprk1, SPoCk, CG17508, COX6B, Setx, cyr, r-l,
Dhc64C, Gpi1-RA, Apt1, eEF5, CG5439, RpS3A, CG13893, Su(H), RpS23, brat, CG2889, Rfx, Syb, Cypl, CG9215, CG7879, CG14795, Lrch, vig2, MESK2, htk, pho, boi, toc, CG6191,
Tif-IA, CG14036-RA, CG42724, CG42233-RB, Atf6, TTLL5, TrxT, GCS2alpha, Sirup, Dph4, COX7AL2, CG8939, CG11597-RA, CG16718-RB, Cul2, CG13560, CG4080, CG32816, CG2712, CG31922, CG30387-RG, CG14036, GYC, osi, Grip84,
Svip, Neb-cGP, CG40451-RA, BcDNA.GH07921, Mgtor, DPCoAC, sut1, PMCA, Tpr2, D19B, dtn, Su(z)2, Ptip, CG17090-RA, kdn, gpp, retm, CG14252, Maf1, CG4678, CG18259, CG32133-RA, hyx, Pif1, Glut4EF,
CG1801, Jupiter, CG31516, BcDNA.LD22679, CG15744-RA, ACXD, alpha-catenin-related-RA, Crk, VhaAC45, 14-3-3zeta, CG10669, Trf2, cv-2, CG11151, unc, CG42568, Ubc7, msb1l, CDase, awd, Kdm3, DIP1, Pp1-87B, Hmu, CG33047,
mRpL28, Nf1, RabX1, Sec61alpha, Stlk, Khc-73, ap, apt-RB, Ufd1, out, UQCR-14, mRpL14, mor, CG13760-RB, CG32763-RA, dikar, Sps2, msps, CG5674, Fem-1, RtcB, Slmap, Chmp1, CG32512, GluRS-m,
sqh, dm1, GlcAT-S, Apc, CG10011, SelR, Tre1, CG11030, MESR6, Idh3a, eIF2gamma, CG13886, sbr, vimar, CG10147, Chc, Cubn2, RpS4, Wee1, CG34347, PhKgamma, Tsp26A, TppII, CG45263, Cyfip,
WASp, T48, CG42699, Pink1, bsk, dup, lbe, CG13192, CG13751, Uros1, CG17068, Psa-RC, CG3548, Art7, IntS12, spi, CG9986, Crtc, Rbfox1, Bx, Usp39, IntS6, Sc2-RA, Dgp-1, CG4238,
CG6282, CG4970, dome, Pof, Pak, DhpD, Mccc1, Lk6, Gga, KP78a, Cp190, CG33494, CG12016, TTLL12, CG1074, CG12236, HDAC6-RB, Opbp, CG34370, Rala, RhoGAP54D, CG14990-RA, RpS19a, mthl14, U2af50,
Psa, Tailor, Mondo, CG18065-RA, CG2865, CG31798, ScsbetaA, dro6-RA, Wdr24, CG3726, roq, CG42360, Grl40a, Sin1, Hsc70-3, Slip1, Mgat2, rgr, CG1416, Actn, CG5916, inc, Dph1, Dab, Pat1,
nclb, cbt, SRPK, CtsB, AdipoR, sick, Tim8, CG10232, Pex3, CG4598, Smg5, kibra, pie, Ras85D, CG34310, Dredd, cmb, Gnf1, Nadk1a, blow-RB, mms4, CG30122-RB, CG7945, CG3097, CG10738,
BcDNA.GH08789, me31B, Axn, tapas, CG34033, rtet, gro, Idh3b, qm, SREBP, drongo-RE, GstE13, sei, Kebab, Npc2b, CG2310, robls54B, l(3)82Fd-RN, Cip4, ERp44, SCCRO3, CG9018, PyK, aus, dmpd,
His1:CG33864, CG1486, CG5112, BcDNA.GH02340, CG13369, CG17734, CG12054, mRpL47, CG10431, CG12986, Wdfy2, ND-ACP, zip, Ogdh, MKP-4, CG6316, NAT1, Lpt, lic, bocks, CG10057, CG4511, kug, Sec15, CG3788,
Oatp30B, Poxm, CG34334, Dis3-RA, CG30338, Fitm, TER94, Dyb-RC, sw, Exn, CG9304, Nnf1a, CG42495, CG33111, BcDNA.GH08385, Csk, Deaf1, CG11597, IP3K1, CG11473-RA, ND-20, CG15213, CG41128, trr, Atg16,
P5cr-2, CG15042, obe, CG14414, CG18011, E(bx), TfIIS, Phf7, Sec3, Git, MED26, CG18273, Mst36Fa, CG3894, Lamp1, Lnpk, CG6878, ova, Rsph1, dpr18, mtTFB1, Drat, Myo31DF, MESR4, CG10353,
Tom7, CG31678, Spt7, spn-B, CG3253, CLIP-190, Kif3C, trc, Flad1, CG12237, Hsp22, CG31626-RB, CG10418, PQBP-1-RA, CG11779-RA, CG42286-RA, Rpp14a, hiw, Jra, Dhc36C, alpha-Cat, Larp7, Pde8, Ptpmeg2, CG42613,
CG12567-RE, CG2852, CG42806-RB, Pex1, HSPC300, AP-1-2beta, MAN1, Tsp42Ee, Ziz, CG12772-RA, CG31759-RC, pad, Ppt2, RNaseX25, cerv, CG16972, VhaPPA1-1, Lint-1, CG13912, Su(var)2-HP2, Trpm, RpL29, Zw, Hap40, ctrip,
CycD, fs(2)ltoPP43, PIG-P, CG7272, AIMP1, CG11779-RB, CG32452-RB, Gef26-RC, CG16888, Cftr, fand, Rpt3, Kap3, CG9114, CG12075, Pgant6, CG6443, cyp33, Vps2, PIG-N, ncd, Fuca, ref(2)P, eyg-RA, SecS,
Megf8, SkpA, CG14764-RA, CG15247, SMC3, vari-RB, YME1L, mt:ATPase8, CG2906, apt, eff, His3.3B, CG4972, sl, eIF1, Shmt, lgs, pico, cindr, TM9SF2, nuf, osa, exo84-RA, Wdr92, SRPK-RC,
CG41099, CG8578, bys, CG3918, CG17681, Hmbs, Caper, Rbp2-RB, CG7950, mt:CoII, mdcds_23070, SpdS, mt:ND1, CG11122, raskol, Pur-alpha, CG14322, ire-1-RC, wgn, SLIRP2, CG9674, alph-RE, TBC1D23, pre-mod(mdg4)-O, U4-U6-60K,
Cdk1, mt:ND4
